Organism: Saccharomyces cerevisiae
Source: YeastEnrichr library GO Cellular Component 2018
Set type: genes annotated to a Gene Ontology cellular component

Genes (230):
ACS2, AIR1, AIR2, ARX1, BFR2, BMS1, BMT2, BMT5, BRX1, BUD21, BUD22, BUD23, CBF5, CDC14, CGR1, CIC1, CSM1, CTK1, CTK2, CTK3, CTM1, DBP10, DBP3, DBP6, DBP7,
DBP8, DBP9, DHR2, DIP2, DIS3, DRS1, EBP2, ECM1, ECM16, EDC2, EFG1, EFM1, EMG1, ENP1, ENP2, ERB1, ESF1, ESF2, EST1, EST2, FAF1, FAL1, FCF1, FCF2, FHL1,
FOB1, FPR3, FPR4, FYV7, GAR1, GLC7, HAS1, HCA4, HMO1, IFH1, IMP4, JIP5, JJJ1, KRE33, KRI1, KRR1, LAS1, LCP5, LHP1, LOC1, LRS4, LSM2, LSM3, LSM4, LSM5,
LSM6, LSM7, LSM8, MAF1, MAK16, MAK5, MOD5, MPP10, MRD1, MRT4, MTR3, MTR4, NAN1, NET1, NIP7, NOC2, NOC3, NOC4, NOG1, NOG2, NOP1, NOP12, NOP13, NOP14, NOP15,
NOP16, NOP19, NOP2, NOP4, NOP53, NOP56, NOP58, NOP6, NOP7, NOP8, NOP9, NSA1, NSA2, NSI1, NSR1, NUG1, PAP2, PCH2, PNO1, POL5, PUF6, PWP1, PWP2, PXR1, RBP95,
RCL1, RCM1, REX4, RIX7, RKM1, RKM2, RLP24, RLP7, RMP1, RNT1, ROK1, RPA190, RPA34, RPA49, RPC10, RPF1, RPF2, RPL15B, RPL7B, RPS13, RRB1, RRN10, RRN11, RRN3, RRN5,
RRN7, RRN9, RRP1, RRP12, RRP14, RRP15, RRP3, RRP36, RRP43, RRP45, RRP46, RRP5, RRP6, RRP7, RRP8, RRP9, RRS1, RRT14, RSA3, RSA4, SAS10, SBP1, SGD1, SGS1, SHU1,
SIR2, SIR3, SKI6, SLX9, SNU13, SOF1, SPB1, SPB4, SPO12, SQS1, SRP40, SSF1, SSF2, SWM2, TGS1, TIF6, TMA23, TOF2, TOM1, TOP1, TRF5, TRI1, TRM112, TSR1, UAF30,
UBP10, ULP1, ULS1, UPA1, UPF3, URB1, URB2, UTP10, UTP11, UTP13, UTP14, UTP15, UTP18, UTP20, UTP21, UTP22, UTP23, UTP25, UTP30, UTP4, UTP5, UTP6, UTP7, UTP8, UTP9,
YBL028C, YCR087C-A, YCS4, YTM1, ZUO1

Gene list: nucleolus (GO:0005730)
